# ZNF705B (zinc finger protein 705B)

Organism: Homo sapiens
Source: ChEA3 tissue library, innate immunity
Content: genes co-expressed with the factor in samples of this tissue

Co-expressed genes (300):
OR5D14, MTCO2P3, OR4K17, RP11-70K10.2, OR1S1, OR2X1P, CTD-2195M18.2, AC016694.2, CTD-3233P19.7, RPS27P22, HMGN2P30, NDUFA5P3, OR52M1, RP11-760D2.12, AC009945.4, NACAP7, AC010086.1, RP11-526K21.2, SLC25A15P3, RP5-892G5.2, HLA-Z, CYMP, IGHV3-11, CLK3P2, RP11-106D4.3,
TRAV18, EVX1, RP11-263C24.3, RP11-775L16.1, NDUFB4P8, ZNF29P, POM121L6P, DUX4L16, AC141272.1, RP11-777F6.3, RP11-562A8.1, C6orf58, RP11-322D14.1, GTF2IP6, KRT8P3, TMEM256P2, KRTAP5-4, CIMIP2C, TAS1R3, ZDHHC20P4, FMR1NB, HMGB1P45, POM121L14P, TAS2R43, CIAPIN1P,
RP11-361M10.3, RNF138P1, RP11-49K24.5, HPR, RPL31P52, RP11-883G10.1, RP11-430H12.2, RP11-403I13.10, RP11-157F20.1, AC008746.5, AC006946.12, AC019181.3, RP11-280O24.3, GTF2IP2, HOXA4, DMBT1, IGLV1-47, FDPSP6, RP11-723O4.3, RP11-344P13.3, POU5F1P4, RPSAP43, RP11-173E2.1, DQX1, RHOQP1,
RP11-792A8.3, CAPN13, CTA-351J1.1, AC068134.10, RP11-532F6.2, SERPINA2, ATP8A2P3, FRMD8P1, PRDM9, OFD1P17, C20orf204, CHRNG, OCLM, DUX4L46, FDPSP3, RP11-23J18.1, RPL35AP21, KRT72, ALOX12P2, AC093838.4, ATP2C2, LRRC14B, PKHD1, COQ10A, SMARCE1P5,
TM4SF18, ATG9B, FOXS1, RP11-486M3.3, PPIAP20, CPNE5, WDR87, SETP3, RP11-544A12.5, RP11-134K13.2, CTD-2062A1.2, RIMBP2, HMGB3P20, NFE2L3P1, IGKV3-15, FAM185BP, CT476828.21, CT476828.5, PLSCR2, ANKRD34A, PDC, EFCAB8, ZNF689, TNFRSF13B, RP11-364L4.1,
HM190170.1, ASLP1, RP4-809F4.1, C10orf71, IGHV4-31, TMEM14EP, ZNF658B, LA16C-17H1.3, ZNF586, CRACR2B, KCNJ10, RPL3P8, IGHJ3, FCRL2, SLC7A6OS, DDX53, C19orf44, IGHV3-23, RPSAP5, RPL24P7, RPL21P7, CLRN1, KCTD11, RP11-156P1.2, GLI1,
RPS15AP10, CHST14, TMC1, IGHV3-48, OXSM, ZNF461, RP4-612C19.2, POM121L7P, ZKSCAN3, UBTFL8, ZIK1, UBA52P8, CUZD1, RP11-5P18.1, RP11-435P24.2, PCDHA10, SFMBT1, CD19, IGHJ5, AC139085.2, LRRC56, RPL7AP8, RBM22P4, GRAPL, WDR89,
GPHRB, HMGN1P10, CTC-457E21.5, RP11-546B8.5, USPL1, TMEM25, RP11-678L1.1, ZNF571, RP11-130L8.3, RP11-564A8.4, IGHV1OR15-1, RP11-294C11.4, LGALS14, KRT73, IGLJ3, RP11-234N17.1, SPIN3, ASS1P1, RAET1K, LONP2, MTM1, PTPRCAP, PIF1, CC2D2B, YARS2,
PAX4, FARP2, SLC36A3, CNEP1R1, PGAM1P5, RP11-20O24.1, RP11-763B22.3, CCDC74BP1, GOLGA8IP, CDK4P1, RP1-140J1.4, PNPLA5, AC012513.4, PCGF6, RP11-10L12.2, NUDT16L2P, NUP62CL, NAALADL1, CDHR2, TUBGCP6, RNF113A, ZNF860, MYOT, RP11-244E17.1, RP11-64C12.3,
AC016582.2, PTCD2, AC090958.1, ZNF304, UBE3D, RP11-109L13.1, PPEF1, ISOC1, NLRC5, ACTG1P16, PPT2, MMP20, ACSM6, PPIAP29, ANKRD20A2P, RP1-278E11.3, DUX4L19, PMS2P9, ZBTB26, ASXL1, GPR135, ANKRD20A11P, RP11-99A14.1, ZNF669, RP11-1415C14.3,
A1CF, ZUP1, AC009245.3, RPS26P31, CLUL1, CDC40, RP11-293I14.2, SPACDR, ZNF296, KCNT1, CCNYL2, TULP3, EVPL, SNTG1, DYDC2, ZKSCAN4, GPX6, DMBT1L1, RP11-760D2.13, HNRNPA1P22, GRM4, NPAS1, IGHM, RESF1, LBH,
MPV17L2, MYCT1, XAGE5, RP11-290L7.5, ZDHHC22, RPL23AP55, CTB-31N19.2, RP11-124L9.1, PHTF1, RP11-460E7.8, HNF4G, RPS4XP7, AC093162.5, RPL13AP3, RP11-436H11.1, GAPDHP68, NR1I3, RP11-113D6.10, NSL1, KBTBD3, ENPP7P1, ZNF407, ITGB7, SMPD4P1, NT5DC3
